Organism: Mus musculus
Source: miEAA, GO Annotations indirect mature

microRNAs (30):
- mmu-let-7d-5p
- mmu-miR-124-3p
- mmu-miR-149-5p
- mmu-miR-17-5p
- mmu-miR-19b-3p
- mmu-miR-1a-3p
- mmu-miR-204-5p
- mmu-miR-206-3p
- mmu-miR-208a-5p
- mmu-miR-211-5p
- mmu-miR-26a-5p
- mmu-miR-301b-3p
- mmu-miR-3095-5p
- mmu-miR-30a-5p
- mmu-miR-30d-5p
- mmu-miR-30e-5p
- mmu-miR-340-5p
- mmu-miR-343
- mmu-miR-3472
- mmu-miR-34b-5p
- mmu-miR-369-3p
- mmu-miR-374b-5p
- mmu-miR-381-3p
- mmu-miR-425-5p
- mmu-miR-452-5p
- mmu-miR-494-3p
- mmu-miR-495-3p
- mmu-miR-5101
- mmu-miR-697
- mmu-miR-9-5p

microRNA set: conditioned place preference (GO:1990708)
